# Urethritis

Organism: Homo sapiens
Source: Harmonizome dataset DisGeNET Gene-Disease Associations
Set type: disease
Association: gene-disease associations curated from genetic association studies
Measurement: genetic association by data aggregation from genome-wide association and other genetic association studies

Genes (7):
- CCL18 (C-C motif chemokine ligand 18)
- CFH (complement factor H)
- CUL9 (cullin 9)
- GSS (glutathione synthetase)
- SULT2A1 (sulfotransferase family 2A member 1)
- TFRC (transferrin receptor)
- ZAP70 (zeta chain of T cell receptor associated protein kinase 70)

Link: https://www.disgenet.org/browser/0/1/0/C0041976
